Organism: Homo sapiens
Source: KEA3, HIPPIE library
Content: binding partners from HIPPIE

Interacting proteins (7):
BTBD9, ZNF12, ZNF366, TADA3, ZNF292, CDK5, SALL1

Kinase: DCLK3 (doublecortin like kinase 3)
